GO term: regulation of axon extension involved in axon guidance
Species: Rattus norvegicus
Database: Gene Ontology annotations
Description: Any process that modulates the frequency, rate or extent of axon extension involved in axon guidance.
Identifier: GO:0048841
Parent terms: is a regulation of axon extension
Regulates: regulates axon extension involved in axon guidance
Child terms with annotated genes: positive regulation of axon extension involved in axon guidance (7); negative regulation of axon extension involved in axon guidance (11)
Aspect: biological process
Evidence codes: IEA electronic annotation; ISO sequence orthology

Genes annotated directly (4):
- Nrp1 (neuropilin 1): acts upstream of or within, ISO
- Plxna4 (plexin A4): acts upstream of or within, ISO | involved in, IEA
- Plxna3 (plexin A3): involved in, IEA
- Sema3a (semaphorin 3A): involved in, ISO

Further genes annotated to more specific terms (13):
Bmpr2, Cxcl12, Dscam, Hdac6, Megf8, Ryk, Sema3f, Sema5a, Slit1, Vegfa, Wnt3, Wnt3a, Wnt5a
